# DLX6 (distal-less homeobox 6)

Organism: Homo sapiens
Source: ChEA3 tissue library, hematopoietic
Content: genes co-expressed with the factor in samples of this tissue

Co-expressed genes (300):
HTR6, NDP, RP11-441G8.1, SDCBP2P1, RP11-14I2.2, KRT8P30, MT1P1, DCAF13P2, RP11-944L7.6, RP11-179A10.2, PAICSP3, RP11-616L12.4, PFN1P6, URAHP, SULT1C5P, OR51H1, KRASP1, RP5-1174J21.1, SPATA4, ABCD1P2, AWAT2, PDYN, OFD1P1Y, AC008264.4, RPL36AP51,
RP5-1052M9.1, AC008686.1, SNRPGP15, MTATP6P2, AMFR, AC108938.5, EFCAB9, ZYG11A, PIANP, HNRNPA3P6, SLC6A6P1, SOX11, PDE10A, ZNF688, GDF5, MSX1, ALG1L15P, RP11-760D2.7, FMN2, OR7D2, RPL5P20, RP11-67P15.1, CT47A12, PSMC1P2, GABRB1,
DISP2, MIXL1, TTC28, AC063956.1, AC063956.2, IGHVII-62-1, RP11-17E15.1, AC087651.1, FXYD6P3, RP11-627K11.5, RP11-529J17.5, GS1-388B5.8, AC005042.1, AC006499.9, AC007322.5, AC008622.1, AC008641.1, AC011380.1, AC012363.1, AC016734.1, AC018902.1, AC022210.1, AC026449.1, AC055866.1, AC069499.1,
AC073130.2, AC091304.1, AC098784.1, AC104581.1, AC105009.1, AC126407.1, AL049872.1, AL138751.1, AL158839.1, AL356135.1, AP001888.1, CR759815.1, CR847794.1, CT476828.15, CT476828.7, CT476828.8, CTD-2031P19.4, GU182354.5, GU182358.3, HCG19P, IGHD1-1, IGHD1-14, IGHD1-20, IGHD1-26, IGHD1-7,
IGHD1OR15-1A, IGHD1OR15-1B, IGHD2-21, IGHD4-11, IGHD4-17, IGHD4-23, IGHD4-4, IGHD4OR15-4A, IGHD4OR15-4B, IGHD5-12, IGHD5-18, IGHD5-24, IGHD5-5, IGHD5OR15-5A, IGHD5OR15-5B, IGHD6-13, IGHD6-19, IGHD6-25, IGHD6-6, IGHD7-27, IGHV1OR16-2, IGHVIII-22-2, KRT18P53, NMTRS-TGA3-1, RP1-66C13.2,
RP11-145M9.2, RP11-157B13.10, RP11-23E10.5, RP11-324E6.8, RP11-395E19.5, RP11-432M8.4, RP11-435I10.6, RP11-467N20.8, RP11-552E4.4, RP6-166C19.17, RP6-166C19.18, RP6-166C19.20, RP6-166C19.23, RPL41P5, TRBD1, TRDD1, TRDD2, TRDD3, TSPY16P, USP9YP22, USP9YP24, WI2-1043J20.1, TSPY21P, RP11-483E23.12, RP11-536P16.11,
CH17-184J24.5, AC087499.8, CTD-2057D4.2, CT47A6, RP11-507A3.1, RP13-177J6.1, RP13-177J6.2, RP11-105L10.1, TRAPPC2P9, ELOCP13, CTD-2579N5.4, RP1-37N7.7, RP11-42I10.3, TSPY18P, TSPY19P, RP11-485B17.12, CYP3A137P, KRTAP9-11P, RP5-1193P9.2, AC006335.10, AC010154.2, DUX4L12, GU182354.3, CH17-223I5.7, KRTAP5-14P,
RP4-608O15.3, RP11-790L1.3, AL135842.1, RP11-492L8.1, RP11-1236K1.11, AP000351.4, KSR1P1, PRAMEF28P, RPS27AP14, CTB-147N14.7, RP11-568A7.1, REXO1L4P, RP6-166C19.12, RP6-166C19.13, RP6-166C19.15, RP6-166C19.16, RP6-166C19.19, RP6-166C19.21, RP5-1014O16.9, RP11-932O9.3, SLC25A1P2, RP1-202I21.3, RP11-564H18.1, RP11-153F5.2, RP11-160K17.1,
RP11-373F14.2, GU182353.5, PLA2G12AP2, RP1-232L24.5, RP11-167H9.1, RP11-657G5.2, GU182355.5, ELOCP5, ELOCP4, RP1-138A5.2, AC009947.2, RP11-726G23.8, RP5-901A4.5, RP11-1437A8.7, RP11-23E10.7, AC137527.2, CTD-2194M22.1, RP11-713C19.2, USP9YP8, RP11-700E23.3, GU182352.6, RP11-75A5.1, RP11-475F14.1, RP1-209B9.2, AC004386.3,
RP11-144A16.4, RP11-450H5.4, RP11-521D12.4, RP1-107N3.2, AGPAT5P1, AC007557.5, CTC-457E21.7, RP11-14J16.1, AC009518.3, AC007274.5, OR9G2P, RP11-468N14.8, RP11-703I16.3, RP3-393B19.1, RP13-359K18.1, MTCO3P46, RP11-148O7.2, ELOCP17, RP11-121C1.1, TRIM60P10Y, RBM22P7, RP11-37O16.8, AC006445.1, WBP1LP5, IGHVIII-25-1,
CRPP1, TAAR7P, RCC2P2, AC009121.1, HMGN1P34, MRPS17P3, HLA-DQB3, RP5-1021I20.7, RP4-667H12.4, RP11-484M3.5, CTD-2331H12.9, RP11-510N19.3, MTND5P22, AC007274.2, DEFB117, ELOCP11, ELOCP16, IGHD2OR15-2A, IGHD2OR15-2B, RP11-366N18.2, HLA-N, MTND1P1, TSPY24P, GS1-388B5.6, AL133475.1,
HSPE1P24, ODAD3, IGKV3-34, REXO1L9P, CH17-184J24.3, CH17-184J24.4, CH17-220P3.1, CH17-220P3.2, CH17-220P3.3, ELOCP10, ELOCP34, MEF2AP1, RP13-34L8.8, SF3A3P1, RP11-295P22.3, CELF4, RP11-380I20.2, RP11-370P15.1, RP11-1437A8.2, ARL5AP1, REXO1L5P, GAPDHP53, RP11-147B8.3, RP11-575N15.1, MTND4LP3
